Organism: Homo sapiens
Source: Gene Ontology annotations
Aspect: biological process
Further genes annotated only to more specific terms: 1766
Evidence codes: IEA electronic annotation

Genes annotated directly: involved in, IEA (4):
HTR6, PRKD1, PRKD2, CARTPT

GO term: positive regulation of cell communication
Any process that increases the frequency, rate or extent of cell communication. Cell communication is the process that mediates interactions between a cell and its surroundings. Encompasses interactions such as signaling or attachment between one cell and another cell, between a cell and an extracellular matrix, or between a cell and any other aspect of its environment.
Identifier: GO:0010647
Parent terms: is a regulation of cell communication; is a positive regulation of cellular process
Regulates: positively regulates cell communication
Child terms with annotated genes: positive regulation of signal transduction (1584); positive regulation of cell communication by electrical coupling (3); positive regulation of cell communication by chemical coupling (1); positive regulation of hormone secretion (142); positive regulation of synaptic transmission (136); positive regulation of transmission of nerve impulse (6); positive regulation of Wnt protein secretion (4)
